Organism: Drosophila melanogaster
Source: Gene Ontology annotations
Aspect: molecular function
Evidence codes: EXP inferred from experiment; IDA direct assay; IMP mutant phenotype

Genes annotated directly (1):
- t (tan): enables, IDA PMID:16299587; EXP PMID:20439462; EXP PMID:21571070; IMP PMID:8580497

GO term: beta-alanyl-dopamine hydrolase activity
Catalysis of the reaction: beta-alanyl-dopamine + H2O = dopamine + beta-alanine.
Identifier: GO:0003832
Synonyms: N-beta-alanyl-dopamine hydrolase activity; NBAD hydrolase activity
Parent terms: is a hydrolase activity, acting on carbon-nitrogen (but not peptide) bonds, in linear amides
